# Stria Vascularis Degeneration MP:0004363

Organism: Mus musculus
Source: Enrichr library MGI Mammalian Phenotype Level 4 2024
Set type: genes associated with a phenotype
Resource: http://www.informatics.jax.org/

Genes (13):
- Cdh23 (cadherin related 23 (otocadherin))
- Myo6 (myosin VI)
- Fzd4 (frizzled class receptor 4)
- Lama2 (laminin, alpha 2)
- Pou4f3 (POU domain, class 4, transcription factor 3)
- Slc26a4 (solute carrier family 26, member 4)
- Ndp (Norrie disease (pseudoglioma) (human))
- Grxcr1 (glutaredoxin, cysteine rich 1)
- Myo7a (myosin VIIA)
- Scarb2 (scavenger receptor class B, member 2)
- Polg (polymerase (DNA directed), gamma)
- S1pr2 (sphingosine-1-phosphate receptor 2)
- Wfs1 (wolframin ER transmembrane glycoprotein)
